glycogen binding
Homo sapiens, Harmonizome dataset GO Molecular Function Annotations 2025

Interacting selectively and non-covalently with glycogen. (Gene Ontology, GO_2001069)

Link: http://amigo.geneontology.org/amigo/term/GO:2001069
Set type: molecular function
Association: gene-molecular function associations from curated gene annotations
Measurement: association by literature curation

Genes (9):
NHLRC1, PPP1R3A, PPP1R3B, PPP1R3C, PPP1R3D, PPP1R3E, PPP1R3F, PPP1R3G, STBD1
